developmental and epileptic encephalopathy 113
Rattus norvegicus, Alliance of Genome Resources disease annotations

A developmental and epileptic encephalopathy that is characterized by severe early-onset recurrent epilepsy, which is worsened by treatment with levetiracetam and that has material basis in homozygous mutation in the SV2A gene on chromosome 1q21.

Identifier: DOID:0051085
Synonyms: DEE113
Parent terms: is a autosomal recessive disease; is a developmental and epileptic encephalopathy
Evidence codes: IEA electronic annotation

Associated genes (1):
- Sv2a (synaptic vesicle glycoprotein 2a): implicated via orthology, IEA based on SV2A (Hsa)
